microRNA set: GO0005739 mitochondrion
Species: Rattus norvegicus
Database: miEAA, miRWalk GO mature

microRNAs (30):
- rno-miR-30c-5p
- rno-miR-290
- rno-miR-15b-5p
- rno-miR-499-5p
- rno-miR-292-5p
- rno-miR-21-5p
- rno-miR-29a-3p
- rno-miR-30b-5p
- rno-miR-92b-3p
- rno-miR-214-3p
- rno-miR-338-3p
- rno-miR-30e-5p
- rno-miR-221-3p
- rno-miR-25-3p
- rno-miR-494-3p
- rno-miR-30d-5p
- rno-miR-222-3p
- rno-miR-16-5p
- rno-miR-23a-3p
- rno-let-7d-5p
- rno-miR-122-5p
- rno-miR-24-3p
- rno-miR-132-3p
- rno-miR-133a-3p
- rno-miR-375-3p
- rno-miR-1-3p
- rno-miR-29c-3p
- rno-miR-138-5p
- rno-miR-30a-5p
- rno-miR-145-5p
